microRNA set: GO0007281 germ cell development
Species: Rattus norvegicus
Database: miEAA, miRWalk GO mature

microRNAs (7):
rno-miR-382-5p rno-miR-290 rno-miR-30c-5p rno-miR-30b-5p rno-miR-130a-3p rno-miR-30e-5p rno-miR-30a-5p
